Organism: Homo sapiens
Source: Harmonizome dataset GeneSigDB Published Gene Signatures
Set type: PubMedID
Association: gene-PubMedID associations by PubMedID of publication reporting gene signature
Measurement: association by data aggregation

Genes (39):
- ATP11C (ATPase phospholipid transporting 11C (ATP11C blood group))
- C5 (complement C5)
- C9orf78 (chromosome 9 open reading frame 78)
- ELN (elastin)
- GNAQ (G protein subunit alpha q)
- HAGH (hydroxyacylglutathione hydrolase)
- HECA (HECA ribonucleoprotein granule regulator)
- INPP5E (inositol polyphosphate-5-phosphatase E)
- ITGA9 (integrin subunit alpha 9)
- JADE3 (jade family PHD finger 3)
- KAT6A (lysine acetyltransferase 6A)
- LAMP2 (lysosome associated membrane protein 2)
- LRP3 (LDL receptor related protein 3)
- LTBP1 (latent transforming growth factor beta binding protein 1)
- MADD (MAP kinase activating death domain)
- MAP3K7 (mitogen-activated protein kinase kinase kinase 7)
- MTSS1 (MTSS I-BAR domain containing 1)
- OGA (O-GlcNAcase)
- OGT (O-linked N-acetylglucosamine (GlcNAc) transferase)
- PCSK7 (proprotein convertase subtilisin/kexin type 7)
- PIK3C3 (phosphatidylinositol 3-kinase catalytic subunit type 3)
- PPP1R15A (protein phosphatase 1 regulatory subunit 15A)
- PPP3CB (protein phosphatase 3 catalytic subunit beta)
- RALBP1 (ralA binding protein 1)
- RPS21 (ribosomal protein S21)
- SAC3D1 (SAC3 domain containing 1)
- SAFB (scaffold attachment factor B)
- SEC23B (SEC23 homolog B, COPII component)
- SEMA5A (semaphorin 5A)
- SLC25A51 (solute carrier family 25 member 51)
- SLC9A3 (solute carrier family 9 member A3)
- SMAD2 (SMAD family member 2)
- SOCS5 (suppressor of cytokine signaling 5)
- STAT5A (signal transducer and activator of transcription 5A)
- TRAF6 (TNF receptor associated factor 6)
- TSC1 (TSC complex subunit 1)
- UAP1 (UDP-N-acetylglucosamine pyrophosphorylase 1)
- UNC13B (unc-13 homolog B)
- VIPR1 (vasoactive intestinal peptide receptor 1)

Gene list: 15837765-Table2
Study: PMID:15837765
Link: http://genesigdb.org/genesigdb/signaturedetail.jsp?signatureId=15837765-Table2
